GO term: positive regulation of exosomal secretion
Species: Xenopus laevis
Database: Gene Ontology annotations
Description: Any process that activates or increases the frequency, rate or extent of exosomal secretion.
Identifier: GO:1903543
Synonyms: positive regulation of exosomal secretory pathway; positive regulation of extracellular vesicular exosome secretion; positive regulation of secretion of exosome; up regulation of exosomal secretion; up regulation of exosomal secretory pathway; up regulation of extracellular vesicular exosome secretion
Parent terms: is a positive regulation of cellular component biogenesis; is a positive regulation of exocytosis; is a regulation of exosomal secretion
Regulates: positively regulates exosomal secretion
Aspect: biological process
Evidence codes: IEA electronic annotation

Genes annotated directly (1):
- atp13a2.L (ATPase cation transporting 13A2 L homeolog): acts upstream of or within, IEA
